Transcription factor: HOXA11 (homeobox A11)
Species: Homo sapiens
Database: ChEA3 tissue library, adipose
Content: genes co-expressed with the factor in samples of this tissue

Co-expressed genes (300):
FTH1P8, NUP37, RCN1, SLC25A1P5, HAND2, HOXA9, ADO, KTI12, MED27, ANO4, NUDT22, SERPINH1, BEND3P1, TTLL1, MGAT2, SAP30, SCN8A, NME2, CENPN, MRGBP, FBXL19, HOXC11, CCNQ, CCDC74A, TMEM250,
MIPEP, SPON2, MAP2K2, SPATC1L, SIAH2, RPL13AP7, TGFBR3L, U47924.6, CLEC11A, KDM4D, PELI3, DEXI, MAZ, RPSA2, NUTF2, NDUFV2P1, TMEM256-PLSCR3, AHCY, BAG2, ZBTB45, GPX7, DGUOK, CENPBD2P, MPG, PCDHGB5,
CHMP6, CBR1, VEPH1, PELO, FUCA2, HOXC10, CPNE7, NT5C1B, FAM86C1P, METRN, ADAMTS7P4, PRRT3, RPL17P50, SLC16A1, CBX8, EMC8, RCC1, FAM86DP, RP3-337H4.6, SENP8, CDC42EP3, ZNF668, RPS10-NUDT3, THY1, CFAP20,
RPS10, ORAI3, NICOL1, NHLRC1, FAM86JP, SHMT2, FSIP1, AP2S1, MED19, EN1, LMAN2, GNPNAT1, ATG101, MBLAC1, GGACT, FLRT1, NTAQ1, ITPKA, KCTD11, UCK2, TMSB4XP4, MYL6B, COPS8, CCDC137, CDC123,
MRPS2, RCN3, DAB1, NPM3, MRPL36, RNF215, RPL14P1, SELENOM, PSMG3, LRRC8E, FLYWCH2, MTHFD2, PLPP7, HDX, PPP1R3C, RPS2P5, NPM1P23, ZNF408, RAMACL, OXCT2P1, BZW2, SORD2P, LSM1, SESN2, CTD-2331H12.8,
MTX1, ADSL, NARS2, CTU1, ST13P5, NOP14, CACFD1, ZNF48, BBC3, PUDP, EMILIN1, RPS3AP26, ZNF593, EMC9, AC027612.6, POLD4, SPOCK1, PTX3, VAX2, FAM216A, RNF185, NME1-NME2, DEPDC7, LARP6, CBS,
C15orf61, ZNF174, TMEM98, RPS18P9, ZNF771, REXO2, MTHFD1L, FAM86HP, CLMB, RPSAP14, FAM53A, SNAPC1, PABPC1P4, EIF2S2, NANP, PUSL1, RPS2, TNFSF4, C3orf38, RAB23, TMEM240, SORD, ZNF749, IFI27L2, EXO5,
NUDT11, GJD3, SEC13, KIAA1549L, GALNT2, ADPRHL1, RNF126, RP11-49K24.6, BLOC1S4, EVA1B, CTD-2192J16.15, DPP3, RPL7L1, HNRNPCP3, MINAR1, ZNF205, MYPOP, BEND3, C8orf48, PLIN3, DNAAF19, RPL29P19, CAPN5, TEN1, RPS15P5,
SRA1, REXO4, KLC2, OVCA2, PRPF31, ALDH3B1, ELOVL4, CDC42EP5, ALG1, FADD, CPLANE2, MFAP3L, AC093724.2, SPNS1, YIF1B, MEIS3, TSTD3P, ZFP69B, B3GNT9, RPSAP19, DOHH, FTH1P16, DOK4, C16orf46, WASF1,
RPP25, WDR24, MIF, UCHL3, TMEM115, HOXB2, RP11-756P10.3, CCNE1, SPINDOC, RRP1, NACC1, FAM50B, ZNF239, LRRC43, P4HB, RECQL4, ZNF629, PCDHGA11, LRRC59, POPDC3, MYDGF, CHSY3, AMPD2, SARS1, TLCD3A,
SSR4, PHETA2, MEIS3P2, RPL13AP3, DUSP14, PTRH1, MSL3B, TPST1, CLTA, PPIC, SH3GL1, CREB3L1, LINC03124, HEXA, NAIF1, ARMC5, PSAT1, PCOLCE, INSYN1, RIOX1, P4HA2, SHC3, IRF2BP1, ULBP1, CDK2AP1,
RNF2, NRSN2, SIRT6, PRMT5, METTL1, WARS2, LINC02693, GNB1L, RP11-778D9.4, ESS2, NBDY, LRRC42, SNPH, NIFK, POLDIP2, CMB9-22P13.1, HNRNPCP1, ULBP2, AK1, GARS1, TARS1, ALPK2, MEX3D, RPL7P23, RCC2
